# TG(18:0/22:6(4Z,7Z,10Z,13Z,16Z,19Z)/22:2(13Z,16Z))

Organism: Homo sapiens
Source: Harmonizome dataset HMDB Metabolites of Enzymes
Set type: metabolite
Association: protein-metabolite associations by manual literature curation
Measurement: association by literature curation

Genes (34):
APOA1 APOA4 APOA5 APOB APOC3 APOE CD36 CEL CES1 CETP CPT1A CPT1B CPT2 DGAT1 DGAT2 LIPA LIPC LIPE LIPF LIPG LPL MGLL MOGAT1 MOGAT2 MOGAT3
MTTP P4HB PLB1 PNLIP PNLIPRP1 PNLIPRP2 PNPLA3 PNPLA4 SLC27A1

Link: http://www.hmdb.ca/metabolites/HMDB45441
